ZNF385A (zinc finger protein 385A)
Homo sapiens, ChEA3, GTEx co-expression library

Content: the 300 genes whose expression follows the factor's most closely across GTEx samples

Co-expressed genes (300):
EFNA3 FGFR3 RAPGEFL1 WNT7B CTNNBIP1 TINCR SOX21 ANKRD35 KLC3 SOX21-AS1 GJB3 TRIM29 NIPAL4 PKP1 HS3ST6 KCNK7 FOXN1 NECTIN4 SPPL3 PERP DMKN TUFT1 TFAP2A ZNF750 SBSN
RDH12 HRAS KRT80 BNIPL JUP SACK1C DSC3 HR SLC39A2 POU2F3 ADGRF4 CARD14 DLX5 GAN EPHX3 SERPINB5 PARD6G CAPNS2 LGALS7 ACER1 KLK7 THEM5 ELOVL4 LY6G6C TP63
ADGRF2P IL20RB GJB5 TMPRSS13 SDR9C7 DSP GLTP GJB4 TGM5 VANGL2 RNF227 CERS3 LYPD5 KRTDAP SERPINA12 SACK1B HOPX ALOXE3 FAM110A EPHB6 KRT10 KRT1 LINC00640 WFDC5 PKP3
NECTIN1 DEGS1 DEGS2 COL17A1 CYP4F22 ALOX12B BPIFC ABHD12B ABCA12 LRP4 IRF6 BCL11B TLCD3A DSG1 BICD2 BCL11A EXPH5 PGLYRP3 NKPD1 FBXO27 KLK5 CASP14 GATA3 LIPM PLA2G4E
CLEC2A ALDH3B2 POF1B CAMSAP3 TMEM45A SACK1G DLX3 RNF39 DAPL1 DSC1 IFFO2 CDHR1 PLA2G4F GPR87 TET3 PPP1R13L TFAP2C CLTB LYPD3 RAB40C PLEKHN1 SERPINB7 AADACL2 LINC02247 BAIAP2
EVPL SDC1 EDDM13 ETV3 IL20RA LGALSL CELSR2 CWH43 IL36RN LAMTOR4 TMEM79 UNC93A RHOV WNT3 PGLYRP4 CDSN PAK6 KRT14 LINC02560 KPLCE IGFL3 PSAPL1 LRIT2 SLURP1 LORICRIN
LINC01550 FGF22 IL36R KPRP RARG PLA2G3 RGS12 CCDC120 SPTSSB LINC01805 ACVR1B MINK1 TMEM254 CD1A LIPK LAD1 SDR42E1 RAB38 RIN1 HOXC13-AS EPHB3 REEP4 KLRF2 TNS4 XKRX
DLK2 LRP4-AS1 VAV3 DGCR2 ATP6V1C2 SOX15 ASPRV1 SULT2B1 CALML5 CLDN1 GSDMA GRHL1 ADCK2 NCCRP1 LINC00511 ARAP2 C2CD4D SLC6A9 KLK11 CD207 EFNA4 FLG RDH13 TECR IGFL2
ARHGEF5 AHNAK2 PNPLA1 KRT77 TRPM1 RHBDL2 ZNF273 LAMB4 SGPL1 CENPP SYT8 IL36B SLC46A2 PLA2G2F MYCL BMP7 TP53AIP1 KLK8 NDFIP2 GAL3ST4 ATP13A5 RPS6KB2 SP6 KLF5 MCUR1
LCE2B IRX4 TMEM154 PLA2G4E-AS1 ARHGEF4 ENSA ELOVL7 IL37 BLMH ARSF PITPNA TCHP CCL27 HNRNPA1P33 MLIP-IT1 EPN2 SLC10A6 TMEM134 PSMG3 TOP6BL GM2A GSDMC RALBP1 MLANA ABI1
LY6D RORA IPPK ANKFN1 GRHL2 COL7A1 LTB4R RASSF10 OSBPL2 NIPAL1 DUSP7 KREMEN2 OVOL1-AS1 LTB4R2 TYR MIR205HG POU3F1 ELOVL1 WNT4 KRT23 TRIM62 KLF4 INKA1 FLG2 MARK2
SDR16C5 ARF5 LYPD6B CPA4 WNT16 PHLDB3 ADORA2B SERPINB12 DNASE1L2 LCE1C APCDD1 IL18 MPZL3 SFN LCE1A KRT5 CDS1 LINC01254 EML2 ACAD9 PLCH2 GPR143 C6orf15 IL38 PPP1R14C
